spermatogenic failure 74
Xenopus tropicalis, Alliance of Genome Resources disease annotations

A spermatogenic failure characterized by nonobstructive azoospermia due to complete meiotic arrest at the spermatocyte zygotene or pachytene stage that has material basis in homozygous mutation in the MSH5 gene on chromosome 6p21.33.

Identifier: DOID:0070573
Synonyms: SPGF74
Parent terms: is a autosomal recessive disease; is a spermatogenic failure
Evidence codes: IEA electronic annotation

Associated genes (1):
- msh5 (mutS homolog 5): implicated via orthology, IEA based on MSH5 (Hsa)
